ZKSCAN4 (zinc finger with KRAB and SCAN domains 4)
Homo sapiens, ChEA3 tissue library, pancreas

Content: genes co-expressed with the factor in samples of this tissue

Co-expressed genes (300):
WDCP, PGBD1, ZNF30, CCDC134, ZBTB9, MARS2, GTF2E1, TXNRD3, CDC23, MED20, TDP1, NEDD1, NOL11, MAT2B, RP11-453E17.3, MAK16, PI4K2B, ZNF416, IPO11, PPIL1, ZNF45, PMS2P7, BUD13, ZW10, NUDT21,
ABRAXAS2, CNOT6, ZNF184, ZSWIM3, DCLRE1B, USP10, DDX20, CPSF3, MAPK14, HMGN4, G3BP1, TAF5, SAE1, XRN2, CPOX, POLR1B, GPN1, GEMIN5, PRPF4, FASTKD3, NIF3L1, CTNNBL1, TOMM40L, UBA3, ZBED8L,
CHCHD4, PPWD1, PPAT, ZBTB49, ACTRT3, TRIM32, POT1, C9orf40, COQ2, RTN4IP1, CCDC43, CCDC51, ZNF17, RMI1, MBLAC2, HACL1, GFM2, ABCB7, SET, MB21D2, NHEJ1, ZC3HC1, CCDC117, SNX6, ORC3,
TDRKH, ACAT2, USP39, UNG, CCT8, CAPZA1, MRPS9, VIPAS39, MRPS27, PGM2, HCCS, IMMT, TMLHE, LIN9, TACO1, THOC3, ZNF625-ZNF20, HARS2, NUP160, MRPL45, RPA1, TFAM, METTL4, AASDHPPT, RP11-321N4.5,
POLE3, NUDCD1, RP11-27I1.4, ZFP1, SAMM50, C18orf54, ZNF887P, ALG10, PRMT5, ILF2, RPE, DARS2, FKBPL, ATP5F1B, ZNF449, RFC2, ZHX1-C8orf76, RECQL, MAD2L1BP, CCT7, PMS2P1, NFYA, MCTS2, ZCCHC4, ZNF443,
E2F3, ADSS2, EED, OBI1, RAE1, FANCE, ZNF670, RPS10, MCM6, CCT3, TMEM81, SKA2, BRMS1L, ABCB10, SUV39H2, JADE3, SLC25A1P5, SEPHS1, INTS9, C5orf34, PSME3, ZNF235, ACTL6A, PREP, LTA4H,
GABPA, NDRG3, ZNF879, ISY1-RAB43, OXNAD1, ULBP3, PAK1IP1, ANP32E, HEATR6, CSTF2, CLP1, PFDN4, WDR53, MASTL, MRPL35, BLOC1S5, KPNA2, DNAJA2, PHB1, CDK7, CRNKL1, SKP2, POP1, CCT5, RACK1,
GLO1, RPSA2, RIOX1, ZSCAN16, AIFM1, KARS1, NUP54, HSPA14, BORA, PRMT3, ZMYM1, RFC5, SMG8, ERCC8, TTC27, PHF5A, AL022067.1, GCSHP5, PARP1, CKAP2, RP3-382I10.7, ZSCAN32, DUS2, TTC4, RAN,
ARK2N, AHSA1, MRPL30, G2E3, NDUFS2, AC083899.3, NIP7, KATNA1, FBXO28, TRMT61B, SUPT16H, FAM86JP, SSR4P1, COX10, ZNF815P, RBBP9, RBBP7, VPS26A, TTC1, EIF2S3, AHCY, ATIC, BYSL, DDX47, IARS2,
GLE1, TIMM23, DCUN1D1, PMS2P10, WDHD1, METAP1, NDC1, NOB1, PDHX, CHCHD3, KDM4D, SSRP1, BZW2, CENPQ, LBR, NCBP2, RAET1K, GTF2A1, CSE1L, CENPN, NPM1, DTL, NUP93, FANCM, DRG1,
SNRPC, LRRC40, GNPDA1, SPIN3, GOT2, HDAC3, NKRF, RFC3, CDCA2, PACC1, SPIN4, EIF2S1, OSGEPL1, TAF1A, INTS2, UBE2C, CDC123, DSN1, SMS, MND1, RPL27, MSH2, PSMD4, C4orf46, TCFL5,
PPIH, DENR, C5orf22, PRDX6, RFWD3, HAUS6, PCNA, CCNA2, GART, ZSCAN12, RPL7A, DLAT, PINX1, RP11-598P20.3, MGME1, PARPBP, ZNF180, POC5, STX6, SYNCRIP, USP28, NSDHL, B3GLCT, CIAPIN1, TRUB1
